GO term: response to acidic pH
Species: Pseudomonas aeruginosa PAO1
Database: Gene Ontology annotations
Description: Any process that results in a change in state or activity of a cell or an organism (in terms of movement, secretion, enzyme production, gene expression, etc.) as a result of a pH stimulus with pH < 7. pH is a measure of the acidity or basicity of an aqueous solution.
Identifier: GO:0010447
Parent terms: is a response to pH
Aspect: biological process
Evidence codes: IBA biological aspect of ancestor

Genes annotated directly: involved in, IBA (5):
PA2048, PA3390, PA3566, PA0271, PA2198
